Organism: Homo sapiens
Source: Harmonizome
Sets of proteins targeted by drugs by data aggregation

COMPOUND 2 [PMID: 31932225]: HCAR1
GALANIN(1-20) (HUMAN): GALR2
COMPOUND 35M [PMID: 36073117]: HDAC6
ENASIDENIB MESYLATE: IDH2, IDH1
PF750: FAAH, EPHX2
LIRAGLUTIDE: CNR1, GLP1R
COMPOUND 30 [PMID: 15953724]: PTGES2, PTGES
TANAPROGET: PGR
CHLOROGENIC ACID: PTPN1, KDM4A, EHMT2
  A cinnamate ester obtained by formal condensation of the carboxy group of trans-caffeic acid with the 3-hydroxy group of quinic acid. It is an intermediate metabolite in the biosynthesis of lignin. (Chemical Entities of Biological Interest Ontology, CHEBI_16112)
LEXAPTEPID PEGOL: HAMP
BAY-1082439: PIK3CB, PIK3CA
2'H,4H-[2,8'-BICHROMEN]-4-ONE: CYP1B1
XANTHINE OXIDASE INHIBITOR: MPO
COMPOUND 1 [PMID: 22533316]: LSS
[MPA1,D-TYR(ET)2,D-TIC7]OT: OXTR
COMPOUND 10 [PMID: 22533316]: LSS
[11C]VOLINANSERIN: HTR2A
COMPOUND 5I [PMID: 36542759]: MAP4K1, MAP4K3
HYPERFORIN: TRPC6, NR1I2, KAT2A
  A sesquarterpenoid that has formula C35H52O4. (Chemical Entities of Biological Interest Ontology, CHEBI_5834)
COMPOUND 19A [PMID: 21855335]: PTK6, LCK
[125I]BQ3020: EDNRB
(S)-N-[1-(3-MORPHOLIN-4-YL-PHENYL)-ETHYL]-3-PHENYL-ACRYLAMIDE: KCNQ5, KCNQ4, KCNQ2
TALAZOPARIB TOSYLATE: PARP2, PARP1
Β-PHENYLETHYLAMINE: TAAR1
G15: GPER1
SS-208: HDAC11, HDAC7, HDAC5, HDAC8, HDAC1, HDAC6
COMPOUND 4-3 [PMID: 34027661]: GSK3B
AMG-108: IL1A, IL1R1
GEMTUZUMAB: CD33
RESVERATROL HEXANOIC ACID: TLR2

Collection: DGIdb Drug Targets 2026
